Organism: Caenorhabditis elegans
Source: WormEnrichr library Anatomic Associations WormBase 2018
Set type: genes associated with an anatomical structure

Genes (31):
kcc-3, ztf-16, inx-9, cog-1, aak-2, spig-11, unc-9, inx-13, F52E1.2, daf-6, lin-48, spig-9, nas-31, toh-1, hmit-1.3, aakg-4, pros-1, F11C7.2, F16F9.3, igcm-1, unc-71, unc-73, bgnt-1.1, daf-14, hmit-1.2,
fig-1, trak-1, ced-7, aakg-5, bus-18, nas-11

Set: phasmid sheath cell(WBbt:0006755)
